# animal gross anatomical part developmental process

Organism: Mus musculus
Source: Gene Ontology annotations
Aspect: biological process
Further genes annotated only to more specific terms: 4739
Evidence codes: IEA electronic annotation

A developmental process whose specific outcome is the progression of a gross anatomical part of an animal over time from an initial condition to a later condition.

Genes annotated directly: involved in, IEA (91):
- Actl6a (actin-like 6A)
- Adgrb3 (adhesion G protein-coupled receptor B3)
- Afdn (afadin, adherens junction formation factor)
- Angpt4 (angiopoietin 4)
- Apaf1 (apoptotic peptidase activating factor 1)
- Atoh1 (atonal bHLH transcription factor 1)
- Atoh7 (atonal bHLH transcription factor 7)
- Bmper (BMP-binding endothelial regulator)
- Bsg (basigin)
- Carmil2 (capping protein regulator and myosin 1 linker 2)
- Ccn2 (cellular communication network factor 2)
- Ccn3 (cellular communication network factor 3)
- Ccno (cyclin O)
- Cd44 (CD44 antigen)
- Cdc42 (cell division cycle 42)
- Chrd (chordin)
- Clec3a (C-type lectin domain family 3, member a)
- Clec3b (C-type lectin domain family 3, member b)
- Clmp (CXADR-like membrane protein)
- Cnmd (chondromodulin)
- Col12a1 (collagen, type XII, alpha 1)
- Col14a1 (collagen, type XIV, alpha 1)
- Col18a1 (collagen, type XVIII, alpha 1)
- Col19a1 (collagen, type XIX, alpha 1)
- Col6a1 (collagen, type VI, alpha 1)
- Cul3 (cullin 3)
- Dct (dopachrome tautomerase)
- Ddr1 (discoidin domain receptor family, member 1)
- Dhh (desert hedgehog)
- Dlx6 (distal-less homeobox 6)
- Dmbt1 (deleted in malignant brain tumors 1)
- Egr3 (early growth response 3)
- Fbxw7 (F-box and WD-40 domain protein 7)
- Fgr (FGR proto-oncogene, Src family tyrosine kinase)
- Foxc1 (forkhead box C1)
- Frzb (frizzled-related protein)
- Fzd5 (frizzled class receptor 5)
- Gdf1 (growth differentiation factor 1)
- Gdf5 (growth differentiation factor 5)
- Gdf7 (growth differentiation factor 7)
- Hinfp (histone H4 transcription factor)
- Ifrd1 (interferon-related developmental regulator 1)
- Igfbp7 (insulin-like growth factor binding protein 7)
- Igsf3 (immunoglobulin superfamily, member 3)
- Inha (inhibin alpha)
- Itga3 (integrin alpha 3)
- Itga4 (integrin alpha 4)
- Itgb1 (integrin beta 1 (fibronectin receptor beta))
- Itgb8 (integrin beta 8)
- Jak2 (Janus kinase 2)
- Jam3 (junction adhesion molecule 3)
- Jarid2 (jumonji and AT-rich interaction domain containing 2)
- Kif26a (kinesin family member 26A)
- Kif26b (kinesin family member 26B)
- Klhl12 (kelch-like 12)
- Lama2 (laminin, alpha 2)
- Lamc1 (laminin, gamma 1)
- Lepr (leptin receptor)
- Lhx2 (LIM homeobox protein 2)
- Lhx9 (LIM homeobox protein 9)
- Lmo4 (LIM domain only 4)
- Lrp13 (ow density lipoprotein-related protein 13)
- Lrp1b (low density lipoprotein-related protein 1B)
- Mef2a (myocyte enhancer factor 2A)
- Mef2c (myocyte enhancer factor 2C)
- Mest (mesoderm specific transcript)
- Mia3 (MIA SH3 domain ER export factor 3)
- Mmp14 (matrix metallopeptidase 14 (membrane-inserted))
- Mmp9 (matrix metallopeptidase 9)
- Mosmo (modulator of smoothened)
- Neurl1a (neuralized E3 ubiquitin protein ligase 1A)
- Neurog1 (neurogenin 1)
- Neurog2 (neurogenin 2)
- Neurog3 (neurogenin 3)
- Nid1 (nidogen 1)
- Pcdh12 (protocadherin 12)
- Phf10 (PHD finger protein 10)
- Pomk (protein-O-mannose kinase)
- Prmt1 (protein arginine N-methyltransferase 1)
- Pspn (persephin)
- Rab23 (RAB23, member RAS oncogene family)
- Rasa1 (RAS p21 protein activator 1)
- Ripk4 (receptor-interacting serine-threonine kinase 4)
- Sall2 (spalt like transcription factor 2)
- Sox2 (SRY (sex determining region Y)-box 2)
- Tdp2 (tyrosyl-DNA phosphodiesterase 2)
- Tnn (tenascin N)
- Vax2 (ventral anterior homeobox 2)
- Vcan (versican)
- Vtn (vitronectin)
- Zbtb7b (zinc finger and BTB domain containing 7B)

Identifier: GO:0160108
Parent terms: is a anatomical structure development
Child terms with annotated genes: skeletal system development (553); ovarian follicle development (77); blood vessel development (541); urogenital system development (66); blastocyst development (157); maternal placenta development (44); hair follicle development (99); vasculature development (585); lymph vessel development (28); lens development in camera-type eye (88); immune system development (203); trabecular meshwork development (3); endocardium development (13); heart valve development (71); cardiac chamber development (204); cardiac septum development (131); brainstem development (7); neural retina development (88); ectoderm development (18); nervous system development (2234); central nervous system development (1055); ventral midline development (5); peripheral nervous system development (81); endoderm development (85); posterior midgut development (1); mesoderm development (116); digestive tract mesoderm development (1); epidermis development (363); embryo development ending in birth or egg hatching (909); spinal cord development (122); dorsal spinal cord development (21); ventral spinal cord development (59); diencephalon development (86); telencephalon development (334); epithalamus development (3); subthalamus development (2); ammon gyrus development (1); dentate gyrus development (32); pallium development (225); subpallium development (27); rhombomere development (9); pons development (16); cerebellum development (137); medulla oblongata development (5); ventricular system development (37); fourth ventricle development (2); lateral ventricle development (14); nerve development (105); third ventricle development (5); cerebellar molecular layer development (3); cerebellar Purkinje cell layer development (39); cerebellar granular layer development (19); cerebellar cortex development (74); medullary reticular formation development (1); striatum development (20); limbic system development (141); amygdala development (8); cingulate gyrus development (1); hippocampus development (108); mammillary body development (2)
